Relations of Homo sapiens LHFPL2 in curated interaction databases, through Pathway Commons

LHFPL2 interacts with ARL17A (BioGRID) [PMID 33961781]; ARL17B (BioGRID) [PMID 33961781]; ATP2B4 (BioGRID) [PMID 33961781]; DNAH14 (BioGRID) [PMID 33961781]; FXYD6 (IntAct/BioGRID) [PMID 32296183]; GAST (IntAct/BioGRID) [PMID 32296183]; GJA5 (IntAct/BioGRID) [PMID 32296183]; GJB1 (IntAct/BioGRID) [PMID 32296183]; GPR152 (IntAct/BioGRID) [PMID 32296183]; MAGEF1 (BioGRID) [PMID 33961781]; OLFM4 (IntAct/BioGRID) [PMID 32296183]; PPP2R5D (BioGRID) [PMID 33961781]; PRPF40A (HPRD) [PMID 15231748]; RAB43 (BioGRID) [PMID 33961781]; SCARF1 (IntAct/BioGRID) [PMID 32296183]; SKA1 (BioGRID) [PMID 33961781]; SKA3 (BioGRID) [PMID 33961781]; SNORC (IntAct/BioGRID) [PMID 32296183]; SRC (BioGRID) [PMID 33961781]; THAP11 (BioGRID) [PMID 33961781]; TMEM128 (IntAct/BioGRID) [PMID 32296183]; TMEM147 (IntAct/BioGRID) [PMID 32296183]; VAMP3 (BioGRID) [PMID 33961781]; VMA21 (BioGRID) [PMID 33961781].